Gene set: PMC9198938-advancesADV2022006965-suppl2.xlsx-Supplemental Table 6-Common-UP
Species: Homo sapiens
Database: Enrichr library Rummagene signatures
Study: PMC9198938
Set type: gene sets mined from supplementary tables of open-access papers
Resource: https://rummagene.com/

Labelled up (30):
ADAMTSL2, ALPK2, ARRDC3, BEST1, CEBPB, CHAC1, COLGALT2, DDIT3, GDAP1L1, INHBE, INSC, LCA5L, LRRC2, LTF, MATN4, NTRK1, PCK2, PHLDA1, POPDC2, SESN2, SLAMF1, SLC6A9, SLC7A11, STC2, TBC1D16,
TREML2, TRIB3, ULBP1, ULBP2, ULBP3
